Disease: Malignant myoepithelioma
Species: Homo sapiens
Database: DisGeNET, all sources
UMLS: C0334699
Class: Neoplastic Process

Score below 0.1, mostly text-mined (14):
- EWSR1 (EWS RNA binding protein 1)
- SMARCB1 (SWI/SNF related BAF chromatin remodeling complex subunit B1)
- ALK (ALK receptor tyrosine kinase)
- ANXA2 (annexin A2)
- APC (APC regulator of Wnt signaling pathway)
- NKX2-2 (NK2 homeobox 2)
- PLAG1 (PLAG1 zinc finger)
- S100A1 (S100 calcium binding protein A1)
- S100B (S100 calcium binding protein B)
- SOX10 (SRY-box transcription factor 10)
- TGFBR3 (transforming growth factor beta receptor 3)
- NR4A3 (nuclear receptor subfamily 4 group A member 3)
- SMUG1 (single-strand-selective monofunctional uracil-DNA glycosylase 1)
- ZNF444 (zinc finger protein 444)
